Organism: Homo sapiens
Source: Enrichr library Jensen COMPARTMENTS
Set type: proteins located in a subcellular compartment
Resource: http://compartments.jensenlab.org/

Genes (26):
AMT, ASZ1, CAMP, CD80, CDC27, CPB1, CTTNBP2, HNRNPA1, HNRNPF, HNRNPK, KIAA1217, LATS2, MAEA, MAS1, NPM1, PML, RPL18, RPL22, SAE1, SCIN, SLC22A4, SRR, SUMO1, TCOF1, UBA2,
UBE2I

Gene set: SUMO activating enzyme complex
